KMT2E (Homo sapiens): relations recorded in curated interaction databases

KMT2E interacts with ASH2L (BioGRID) [PMID 26886794]; ATP13A1 (IntAct/BioGRID) [PMID 32296183]; CDC7 (BioGRID) [PMID 26678539]; CDCA8 (BioGRID) [PMID 22797924]; CDK1 (BioGRID) [PMID 20439461]; CDK11B (BioGRID) [PMID 26678539]; CDK2 (BioGRID) [PMID 26678539]; CRK (IntAct/BioGRID) [PMID 35044719]; CUL1 (IntAct/BioGRID) [PMID 21145461]; DDX18 (BioGRID) [PMID 26678539]; DDX24 (BioGRID) [PMID 26678539]; DDX50 (BioGRID) [PMID 26678539]; DHX30 (BioGRID) [PMID 26678539]; EHMT2 (IntAct) [PMID 26028330]; ELAVL1 (BioGRID) [PMID 19322201]; GATA3 (IntAct) [PMID 26028330]; GRWD1 (BioGRID) [PMID 26678539]; HCFC1 (BioGRID) [PMID 26678539]; HDAC1 (BioGRID) [PMID 26678539]; ILF2 (BioGRID) [PMID 26678539]; KPNA3 (BioGRID) [PMID 26678539]; LAMTOR5 (IntAct/BioGRID) [PMID 23414517]; MCM3 (BioGRID) [PMID 26678539]; MTA3 (IntAct) [PMID 26028330]; MYB (IntAct) [PMID 20195357].
KMT2E interacts with NCR2 (IntAct) [PMID 23958951]; OGT (BioGRID) [PMID 26678539]; PIP (BioGRID) [PMID 33961781]; RBBP4 (BioGRID) [PMID 26678539]; RBBP6 (BioGRID) [PMID 26678539]; RBM39 (BioGRID) [PMID 26678539]; RIGI (BioGRID) [PMID 29593341]; RNF4 (BioGRID) [PMID 29180619]; SART1 (BioGRID) [PMID 26678539]; SIN3A (BioGRID) [PMID 26678539]; SMYD3 (BioGRID) [PMID 26678539]; STUB1 (BioGRID) [PMID 29593341]; TOP2A (BioGRID) [PMID 26678539]; TP53 (IntAct/BioGRID) [PMID 21423215]; TRAF6 (BioGRID) [PMID 26678539]; TRIM25 (BioGRID) [PMID 26678539]; USP10 (BioGRID) [PMID 26678539]; USP7 (BioGRID) [PMID 26678539]; VIRMA (BioGRID) [PMID 29507755]; VPS4A (BioGRID) [PMID 26678539]; WDR12 (BioGRID) [PMID 26678539]; WDR6 (BioGRID) [PMID 26678539]; YY1 (BioGRID) [PMID 26678539]; ZNF768 (BioGRID) [PMID 26678539].
KMT2E is in a complex with OGT (CORUM) [PMID 26678539]; USP7 (CORUM) [PMID 26678539].